# PODOCYTE

Organism: Homo sapiens
Source: Enrichr library ARCHS4 Tissues
Set type: genes most highly and specifically expressed in a cell line or tissue across uniformly processed public RNA-seq samples
Resource: http://amp.pharm.mssm.edu/archs4

Genes (2313):
A4GALT A4GNT AADAT ABCA12 ABCA3 ABCA4 ABCB1 ABCB4 ABCC4 ABCC6P1 ABCC6P2 ABCG4 ABHD16B ABL1 ABLIM3 ABTB2 ABTB3 ACAP3 ACER2 ACMSD ACOT7 ACOX2 ACSM1 ACSM4 ACSM5
ACTA2 ACTBL2 ACTL10 ACTN1 ACTN4 ACTRT3 ADAM12 ADAM15 ADAM18 ADAM21 ADAM21P1 ADAM9 ADAMTS1 ADAMTS12 ADAMTS13 ADAMTS14 ADAMTS15 ADAMTS3 ADAMTS5 ADAMTS6 ADAMTS7 ADAMTS9 ADAMTSL1 ADAMTSL5 ADCK5
ADCY6 ADGRB2 ADGRF4 ADGRG6 ADGRL4 ADORA1 ADRA1B AFAP1 AFAP1L1 AFAP1L2 AFP AGGF1P1 AGGF1P2 AGRN AHNAK AHNAK2 AIF1L AJUBA AK3P5 AK4 AK5 AKAP12 AKR7A2P1 ALCAM ALDH1A3
ALDH1B1 ALDH4A1 ALG1L6P ALKAL2 ALOXE3 ALPK2 ALS2CL ALX1 AMBP AMDHD2 AMH AMIGO2 AMOT AMOTL2 AMPH AMTN AMZ1 ANGPTL4 ANGPTL7 ANKDD1B ANKRD1 ANKRD18A ANKRD2 ANKRD26P4 ANKRD33B
ANKRD34B ANKRD52 ANKRD61 ANKS6 ANO2 ANO7 ANO9 ANOS1 ANXA10 ANXA3 ANXA4 ANXA8 ANXA8L1 ANXA9 AOX1 AP1M2 AP1S1 APCDD1L APP AQP1 ARB2BP AREG ARFGAP1 ARHGAP23 ARHGAP29
ARHGAP31 ARHGAP39 ARHGAP40 ARHGAP42 ARHGEF16 ARHGEF17 ARHGEF28 ARHGEF34P ARHGEF37 ARHGEF40 ARHGEF5 ARL14 ARL14EPL ARL2-SNX15 ARL4D ARPC4-TTLL3 ARR3 ARSI ARSJ ARSL ART5 ARVCF ASAP2 ASB2 ASCL5
ASIC1 ASIC2 ASPHD1 ATAD3A ATP10A ATP10D ATP5MC1P4 ATP6V0A4 ATP8A2 AVEN AVPR1B B3GNT3 B4GALNT4 B4GALT2 B4GALT7 BAAT BACE2 BAIAP2L1 BAIAP2L2 BAMBI BANF1P2 BASP1P1 BBC3 BCAN BCAR1
BCAR3 BCHE BCL2L1 BCL9L BCO1 BDKRB2 BDNF BEAN1 BEND3P1 BEND7 BFSP1 BHLHE41 BICC1 BIK BIRC7 BIVM-ERCC5 BMP1 BMP2 BMP4 BMS1P10 BMS1P11 BMS1P13 BMS1P22 BNC1 BNIP3P11
BNIP3P4 BNIP3P5 BOK BPIFA4P BRI3P1 BSNDP2 BTBD16 BTC BTG4 BTN2A2 BTN2A3P C1GALT1C1L C1orf116 C1QL1 C1QL3 C1QL4 C1QTNF1 C3 C8G CA12 CACNG6 CADM4 CALCA CALD1 CALML6
CAMK2N2 CAMSAP3 CAP2 CAPN14 CAPN6 CARD10 CARD11 CASKIN2 CASTOR1 CATSPER1 CATSPERQ CAV1 CAV2 CAVIN1 CAVIN3 CBARP CBLN3 CBR3 CBS CCDC102A CCDC110 CCDC134 CCDC183 CCDC185 CCDC187
CCDC188 CCDC190 CCDC197 CCDC54 CCDC71 CCDC78 CCDC8 CCDC80 CCDC87 CCDC89 CCIN CCKAR CCL11 CCL2 CCL20 CCL27 CCN1 CCN2 CCND1 CCNE1 CCNO CCNYL2 CD109 CD151 CD177
CD177P1 CD274 CD276 CD40 CD70 CDC37P1 CDC42BPB CDC42BPG CDC42EP1 CDC42EP2 CDC42EP5 CDCP1 CDH13 CDH16 CDH2 CDH24 CDH4 CDH6 CDHR1 CDIPTOSP CDK15 CDK18 CDK2AP2P2 CDK3 CDKL2
CDKL4 CDKN1A CDKN2A CDKN2B CDR2 CDR2L CDRT15 CDRT15L2 CDRT15P1 CDS1 CDSN CEACAMP10 CEACAMP5 CEL CELSR2 CELSR3 CEP170B CETN4P CFAP144 CFAP184 CFAP58 CFB CFH CFTR CGB1
CGB2 CGB3 CGB5 CGB7 CGNL1 CHAC1 CHAD CHCHD4P3 CHPF CHPF2 CHRD CHRDL1 CHST14 CHST3 CHSY3 CIB4 CICP22 CICP7 CIMAP1C CITED4 CKLF-CMTM1 CLCA2 CLCA3P CLCF1 CLCP2
CLDN1 CLDN14 CLDN16 CLDN2 CLDN20 CLDN23 CLDN24 CLDN4 CLEC4E CLGN CLSTN2 CLSTN3 CLTCL1 CLTRN CMKLR2 CMTM1 CNGA4 CNIH3 CNN1 CNN3 CNOT12 CNTN6 CNTNAP1 CNTNAP3P2 COCH
COL11A1 COL12A1 COL16A1 COL17A1 COL18A1 COL1A1 COL25A1 COL27A1 COL4A1 COL4A2 COL4A3 COL4A4 COL4A5 COL5A1 COL6A2 COL6A5 COL7A1 COL8A1 COLEC10 COMTD1 COPZ2 CORO2B CORO6 COX4I1P2 COX5BP6
COX6CP13 COX7BP1 CPA4 CPA6 CPLANE2 CPNE7 CPTP CRACR2B CRB3 CREB3L1 CRIM1 CRIP2 CRISPLD2 CRTAC1 CRYAA CRYAB CRYBB3 CRYZP1 CSF1 CSF2 CSH2 CSNK2A3 CSPG4P10 CSPG4P11 CSPG4P5
CSRP1 CT62 CTAGE15 CTAGE4 CTAGE7P CTAGE8 CTBP2P6 CTBP2P7 CTF1 CTHRC1 CTIF CTSZ CTTNBP2 CTXN1 CUEDC1 CUL7 CUZD1 CX3CL1 CXCL1 CXCL3 CXCL5 CXCL6 CXCL8 CYCSP10 CYCSP24
CYCSP34 CYGB CYP24A1 CYP26C1 CYP2D8P CYP2J2 CYP2S1 CYP2U1 CYP3A7-CYP3A51P CYP4F25P CYS1 CYSRT1 CYTH3 DAB2 DAB2IP DACT1 DAGLA DAP3P2 DAPK3 DBIL5P DBN1 DBNDD1 DCAF12L1 DCAF12L2 DCBLD2
DCDC2 DCLK2 DCST1 DDR1 DDTP1 DDX11L1 DDX11L2 DEFB109D DFFBP1 DGKI DGKQ DHCR24 DHDH DHFRP1 DIAPH3 DIRAS2 DIRAS3 DIRC3 DIXDC1 DKK2 DKK3 DKKL1 DLG1 DLL3 DLX1
DLX2 DLX4 DMKN DMRTA1 DMTN DNAAF19 DNAAF3 DNAH5 DNAI3 DNASE1L1 DNASE1L2 DND1 DND1P1 DOHH DOK4 DOK7 DPP4 DPY19L2P1 DPY19L2P5 DPYSL3 DPYSL4 DRAM1 DRC10 DRC11 DRD2
DSC2 DSCAML1 DSE DSG2 DSP DSTNP1 DUSP14 DUSP5P1 DUSP8 DUSP8P1 DUX4 DUX4L27 DUX4L37 DUX4L50 DUX4L51 DUX4L9 DUXAP8 DUXAP9 DYNLT4 DYSF DZIP1L E2F7 EBI3 ECE1 ECM1
EDA2R EDIL3 EDN1 EDN2 EDNRA EEF1A2 EFEMP1 EFEMP2 EFHD1 EFNA2 EFNA4 EFNB1 EFNB2 EFNB3 EGF EGFR EHD2 EHD4 EHF EIF3KP1 ELF3 ELF4 ELFN2 ELOCP19 ELOVL2
ELOVL3 ENC1 ENO1P4 ENO4 ENPEP ENPP7P10 ENPP7P12 ENPP7P14 ENTPD7 ENTREP1 ENTREP2 EPAS1 EPDR1 EPHA2 EPHA5 EPHA6 EPHB2 EPHX1 EPPK1 EPS8L2 EPYC ERF ERFE ERICH5 ERICH6B
ERLN ESPNL ESRP2 ETNK2 ETV4 ETV7 EVA1A EVA1B EVC EVC2 EVPL EXOC3L1 EXT1 EXTL1 EYA4 F12 F2RL1 F2RL2 FAM106C FAM110C FAM131C FAM163A FAM167B FAM171A1 FAM171A2
FAM187A FAM187B2P FAM201B FAM20C FAM218A FAM219A FAM220CP FAM24B FAM27B FAM27E3 FAM3C2P FAM53A FAM86MP FANK1 FAR2P4 FAS FAT1 FAT2 FBLIM1 FBN1 FBN2 FBXL19 FBXL21P FBXL6 FBXL9P
FBXO17 FBXO36P1 FBXW10B FBXW11P1 FCAMR FDXR FERMT1 FGF1 FGF18 FGF2 FGF20 FGFBP1 FGFRL1 FHDC1 FHIP1A FHL2 FHOD3 FIBCD1 FIGN FIGNL2 FILIP1L FJX1 FKBP10 FLG FLNA
FLNB FLNC FN1 FNDC1 FNDC10 FNDC11 FNDC4 FOLR1 FOLR3 FOSL1 FOSL2 FOXA1 FOXA3 FOXC1 FOXC2 FOXD1 FOXD4 FOXD4L1 FOXD4L3 FOXD4L4 FOXD4L5 FOXD4L6 FOXE1 FOXE3 FOXL1
FOXL2 FOXS1 FRAS1 FRMD5 FRMD6 FRMPD2 FRMPD2B FSBP FSCN1 FSCN2 FSTL1 FSTL3 FUCA1 FUCA1P1 FXYD2 FYTTD1P1 FZD1 FZD2 FZD6 FZD7 FZD9 GAD1 GADD45A GAL3ST1 GALNT10
GALNT12 GALNT14 GALNT2 GALNT3 GALNT5 GAPDHS GARIN1A GARIN5A GAS2L1 GAS6 GAST GATA6 GBE1 GBP1 GBX2 GCSAM GDF15 GDF5 GDF6 GDNF GEMIN8P4 GFRA1 GGN GGT1 GGT2P
GGT3P GGT4P GGT7 GGT8P GGTA2P GGTLC5P GIP GIPC1 GJA1 GJA3 GJB2 GJB3 GJB4 GJB5 GJD3 GKN1 GLI2 GLIS1 GLIS2 GLIS3 GLP2R GLRB GLS2 GLT8D2 GLTPD2
GLYATL1P2 GLYATL1P4 GMNC GNB3 GNG12 GNL3LP1 GNRH2 GOLGA2P10 GOLGA2P3Y GOLGA2P7 GOLGA6L3P GOLGA8H GOLGA8K GOLGA8T GOLGA8VP GOLM2P1 GOLT1A GPC1 GPC4 GPC5 GPC6 GPER1 GPR135 GPR143 GPR156
GPR17 GPR176 GPR3 GPR37 GPR39 GPR45 GPR68 GPR87 GPRC5C GPRC5D GPRIN2 GPX5 GPX8 GRB14 GRB7 GREB1L GREM1 GRHL3 GRIK4 GRIN2D GRIP1 GSDME GSG1L GSTM3P1 GSTT2
GSTT2B GTF2H4 GTF2IP9 GUCA1C GUCY1B2 GULP1 GYS1 H2AC3P H2BP1 H2BP2 H2BW2 H3-7 H3P4 HABP2 HAPLN1 HAPLN3 HAS1 HAS3 HAVCR1 HBEGF HBQ1 HCG22 HCG4 HCG9P5 HCN2
HCN3 HCN4 HEG1 HEPHL1 HERC2P7 HES4 HGD HGFAC HHAT HHIPL2 HIP1R HKDC1 HLA-DRB9 HLA-Z HMCN1 HMGA1P8 HMGB2P1 HMGB3P20 HMGN1P3 HMSD HNF1B HNRNPA1P16 HNRNPA1P33 HOGA1 HOMER3
HOXA1 HOXA10 HOXA11 HOXA13 HOXA2 HOXA3 HOXA4 HOXA5 HOXA6 HOXA7 HOXA9 HOXB2 HOXB3 HOXB4 HOXB5 HOXB6 HOXB7 HOXB8 HOXB9 HOXC10 HOXC11 HOXC13 HOXC4 HOXC5 HOXC6
HOXC8 HOXC9 HOXD1 HOXD10 HOXD11 HOXD3 HOXD4 HOXD8 HOXD9 HPD HPS6 HRAS HRCT1 HRNR HS3ST3A1 HSD17B1P1 HSF2BP HSF4 HSFX1 HSPA12A HSPA8P15 HSPB2 HSPB8 HSPD1P11 HSPE1P26
HSPG2 HTR1B HTR5BP HYAL2 HYAL3 HYDIN2 HYI IDSP1 IDUA IER3 IFFO2 IFNA20P IFNE IFNWP19 IGDCC4 IGF2BP1 IGFBP1 IGFBP3 IGFBP4 IGFBP5 IGFBP6 IGFBP7 IGFBPL1 IGFL1P1 IGFL2
IGFL3 IGFN1 IGKV1OR-2 IGLV5-52 IGSF23 IGSF3 IGSF5 IKBIP IKBKGP1 IL11 IL12A IL17RB IL1A IL1RAPL2 IL23A IL31RA IL32 IL4I1 IL6 ILDR2 IMPDH1P10 IMPDH1P4 IMPDH1P6 IMPG1 INA
INF2 INHA INHBA INPP5J INPPL1 INSYN2A INSYN2B IP6K3 IRF6 IRS1 ISCA1P4 ISL2 ISM1 ISM2 ISOC2 ISY1-RAB43 ITGA11 ITGA3 ITGAV ITGB1 ITGB1P1 ITGB3 ITGB4 ITGB5 ITGB6
ITPKA ITPR3 IVL IZUMO1R IZUMO4 JADE3 JAG2 JCAD JOSD2 JPH1 JPH2 JUP KAAG1 KAZALD1 KBTBD11-OT1 KCNB2 KCND1 KCNE2 KCNH1 KCNIP1 KCNIP3 KCNJ12 KCNJ16 KCNJ8 KCNMA1
KCNQ4 KCNS1 KCNS3 KCTD14 KCTD16 KCTD17 KCTD4 KDELR3 KIAA1217 KIF12 KIF26B KIF7 KIFC2 KIFC3 KIRREL1 KISS1 KITLG KL KLC2 KLF14 KLHDC7A KLHL13 KLHL14 KLHL17 KLHL29
KLHL2P1 KLHL4 KLRG2 KMT5AP1 KNOP1P5 KREMEN2 KRT17 KRT18 KRT18P3 KRT18P34 KRT19 KRT223P KRT23 KRT25 KRT3 KRT32 KRT33B KRT34 KRT7 KRT78 KRT79 KRT8 KRT80 KRT81 KRT83
KRT84 KRT86 KRT87P KRTAP1-1 KRTAP2-3 KRTAP5-1 KRTAP5-11 KRTAP5-2 L1CAM LACC1 LAGE3P1 LAMA3 LAMA5 LAMB1 LAMB2 LAMB3 LAMC1 LAMC2 LATS2 LAYN LCA5 LCN2 LDHAL6B LDLRAD2 LFNG
LGALS1 LGALS3BP LGR5 LHB LHX1 LIF LIMS2 LIMS4 LINC00431 LINGO2 LIPI LMCD1 LMF2 LMNTD2 LMOD1 LOC102723475 LONRF2P1 LOX LOXL1 LOXL2 LOXL4 LRATD2 LRFN4 LRFN5 LRIG3
LRIT2 LRP1 LRP4 LRP5 LRRC15 LRRC17 LRRC20 LRRC24 LRRC31 LRRC45 LRRC46 LRRC61 LRRC71 LRRC75B LRRC8E LRRN4 LSM12P1 LSR LTBP2 LTO1P1 LUM LURAP1L LYPD1 LYPD6 LZTS1
LZTS2 MACROH2A2 MAGEC3 MAGED4B MAL2 MAMDC2 MAMDC4 MAN1A2P1 MAP3K6 MAP3K7CL MAP7D2 MAPK11 MAPK12 MAPK7 MARCHF10 MARCHF4 MARVELD1 MATN2 MATN3 MB21D2 MBL1P MBLAC1 MCAM MCCD1P2 MCHR1
MCIDAS MDGA1 MDGA2 ME1 MEGF6 MEIG1 MEIS3 MEIS3P1 MEIS3P2 MELTF MEMO1P1 MEOX1 MET METTL27 MEX3D MFAP2 MFGE8 MGAM MGARP MGAT4B MICAL2 MICALL1 MICALL2 MICF MICOS10-NBL1
MID1 MID2 MITF MKRN2OS MKX MLF2 MMP14 MMP15 MMP2 MMP20 MMP23B MMP24 MMP7 MNMIP1 MNX1 MOCS1 MOGS MORC1 MOXD1 MPP2 MPP3 MPRIPP1 MRC2 MRM1 MROH2A
MRPL35P2 MRPL40P1 MRPL9P1 MRPS31P2 MS4A12 MSC MSLN MSLNL MT1DP MT1E MT1F MT1JP MT1L MT1M MT2A MTAPP2 MTARC2 MTCL1 MTCL3 MTCO1P28 MTCO1P30 MTHFD1L MTND1P8 MTND3P22 MTND6P19
MTX1LP MUC22 MUC7 MUCL3 MXRA7 MXRA8 MYADML2 MYBL1 MYBPC2 MYEOV MYH16 MYH9 MYL1 MYL7 MYL9 MYLK MYO1B MYO1C MYO1E MYO1H MYO5B MYOF MYRF N4BP3 NAA11
NACAD NACC1 NACC2 NAGLU NAGS NALF1 NAP1L4P1 NAT14 NAT2 NBEAP1 NBEAP3 NBL1 NCEH1 NCKAP5 NCS1 NDST1 NECTIN2 NECTIN3 NEFL NEK6 NETO1 NEURL3 NEXN NFE2L3 NFKBIL1
NGF NGFR NHLRC1 NHS NHSL3 NIBAN2 NINL NIPAL4 NKAIN1P1 NKAIN4 NKX2-4 NKX2-5 NKX2-8 NKX3-2 NKX6-1 NLGN2 NLRP10 NLRP3P1 NLRX1 NNMT NOC2LP1 NPAS1 NPBWR1 NPFFR2 NPNT
NPPB NPPC NPR2 NPY1R NPY4R NPY4R2 NPY5R NR1H4 NR2F2 NRBP2 NRCAM NRG1 NRG2 NRK NRN1L NRSN2 NT5C1B NT5CP1 NT5E NTF3 NTF4 NTM NTN1 NTN3 NTNG1
NUAK1 NUAK2 NUDT18 NUP62CL NUS1P2 NUTF2P2 NUTM2G NXN NXPH2 NYX OCRL ODAD2 OFD1P6Y OGDHL OLFM5P OLFML2A OLFML2B OMP OOSP1P2 OPN1SW OPN5 OPTC OR10A3 OR10A6 OR10V2P
OR10Y1P OR12D3 OR1F1 OR2A13P OR2A20P OR2A3P OR2A42 OR2A7 OR2C3 OR2H1 OR2I1 OR2L1P OR2S2 OR2W3 OR4A49P OR5BA1P OR5BK1P OR5E1P OR7E102P OR7E126P OR7E128P OR7E140P OR7E47P OR7E7P ORMDL3
OSMR OTP OTUB2 OTX1 OVCH2 OXCT2 OXCT2P1 OXTR P3H2 P3H3 P4HA2 P4HA3 PABPC1L PABPC4L PABPC5 PACSIN3 PADI1 PADI3 PALLD PALM2AKAP2 PANX1 PAOX PAPLN PAPPA PAPSS2
PAQR4 PAQR9 PARD3 PARD3B PARP10 PARP3 PARVA PAWRP1 PAX2 PAX6 PAX8 PAX9 PCBP4 PCDH20 PCDHA2 PCDHA3 PCDHB10 PCDHB5 PCDHB6 PCDHB7 PCDHB8 PCDHGA11 PCDHGA12 PCDHGA2 PCDHGA3
PCDHGA4 PCDHGA7 PCDHGA9 PCDHGB1 PCDHGB2 PCDHGB3 PCDHGB4 PCDHGB5 PCDHGB7 PCDHGB9P PCDHGC4 PCDHGC5 PCGF2 PCP2 PCSK4 PCSK9 PCYT2 PDCD1LG2 PDCL3P5 PDE10A PDE1C PDF PDGFB PDGFC PDIA3P2
PDIA5 PDLIM1 PDLIM4 PDLIM7 PDZK1IP1 PDZPH1P PEAR1 PEDS1-UBE2V1 PERM1 PERP PEX11G PFKFB4 PFKP PFN1P3 PFN1P4 PFN1P6 PFN1P8 PFN4 PGAM1P4 PGAM1P7 PHB1P13 PHB1P9 PHC1P1 PHETA1 PHLDA2
PHLDA3 PHLDB2 PI4K2A PIANP PIEZO1 PITPNM1 PITX2 PITX3 PKD1P1 PKHD1 PKM PKN3 PKP3 PLA1A PLA2G12AP1 PLAAT1 PLAAT3 PLAT PLAU PLCB3 PLCB4 PLCXD2 PLD2 PLEC PLEK2
PLEKHG3 PLEKHG4 PLEKHG4B PLEKHG5 PLEKHG7 PLEKHN1 PLK2 PLOD1 PLOD2 PLPP4 PLPP7 PLXNA1 PLXNB1 PLXNB2 PLXNB3 PMEPA1 PNMA6B PODXL2 POFUT2 POGLUT2 POLH POM121B POM121L6P POMGNT2 POPDC3
POSTN POTEB3 POU4F2 POU4F3 PPAN-P2RY11 PPFIA4 PPFIBP1 PPIC PPM1AP1 PPM1H PPM1J PPME1 PPP1R13L PPP1R14C PPP1R26 PPP1R3C PPP2R5B PPP4R1L PPP4R4 PRAME PRDX3P4 PRICKLE1 PRICKLE2 PRKCZ PROCR
PROSER2 PRPS1 PRR16 PRR25 PRR36 PRR5L PRR7 PRRG1 PRRG2 PRRX2 PRSS12 PRSS16 PRSS23 PRTG PRUNE2 PSD3 PSG1 PSG3 PSG4 PSG5 PSG6 PSG7 PSG8 PSG9 PSMD4P1
PSORS1C1 PSORS1C2 PTCHD3P1 PTCHD4 PTGER1 PTGER4P2 PTGER4P3 PTGES3L-AARSD1 PTGFR PTGFRN PTH1R PTHLH PTK7 PTMAP1 PTPN21 PTPRF PTPRJ PTPRK PTPRM PTPRR PTPRU PVR PWWP3B PXDC1 PXDN
PXDNL PXT1 PYCR1 PYROXD2 QPCT QPRT QRFP QRFPR QSOX1 RAB11FIP5 RAB15 RAB19 RAB23 RAB32 RAB40A RAB41 RAB42 RAB43P1 RAB6B RAD21L1 RAD51AP2 RAET1L RAG1 RAI1 RAI14
RAP2CP1 RAPGEF3 RARRES2 RARRES2P4 RASGRF2 RASL11B RASSF10 RASSF4 RASSF7 RBM24 RBPMS RCC2P6 RCN1 REEP6 RELB RELL2 RELN REP15 RETREG1 RETSAT RFLNA RGL3 RGS20 RGS9BP RHBDF1
RHBDL1 RHOC RHOD RHOQP1 RHOT1P1 RHOV RHPN2 RIBC1 RIPK4 RIPPLY1 RLN2 RNASE13 RNASE7 RNASE8 RNF128 RNF144B RNF148 RNF151 RNF182 RNF183 RNF224 RNF39 ROPN1B ROR1 ROS1
RPL12P25 RPL23AP21 RPL23AP47 RPL23AP60 RPL23AP81 RPL23AP88 RPL24P8 RPL29P19 RPL35P6 RPL38P4 RPL7AP10 RPL9P29 RPS12P31 RPS15AP36 RPS20P33 RPS23P10 RPS3P2 RPS6KA4 RPS9P1 RPSAP70 RPSAP72 RPTN RRAD RRAS RRAS2
RSPO4 RTKN RTL3 RTL8B RTN4R RUNX2 RUSC2 RXFP3 S100A1 S100A13 S100A16 S100A2 S100A3 S100A5 SAA1 SAA2 SAA2-SAA4 SAA4 SAC3D1 SACK1B SACK1G SACK1H SALL1 SAMD10 SAMD14
SAMD4A SBK2 SBNO2 SCAF1 SCAND3 SCARF2 SCEL SCN2A SCN4B SCN5A SCN8A SCNN1D SCRIB SCX SDC1 SDC2 SDC3 SDC4 SDK1 SDSL SEC14L2 SEC16B SEL1L3 SEMA3A SEMA3B
SEMA3C SEMA3E SEMA3F SEMA7A SEPTIN10 SEPTIN8 SERINC2 SERINC4 SERPINA12 SERPINA6 SERPINA9 SERPINB7 SERPINE1 SERPINH1 SERTAD4 SESN2 SEZ6L2 SFN SFRP4 SFTA2 SGCD SGCG SGK2 SGMS2 SH2D4A
SH2D5 SH3BP4 SH3BP5L SH3GL1P2 SH3PXD2B SH3RF2 SHB SHBG SHISA2 SHISA4 SHOX2 SHROOM2 SHROOM3 SIM1 SIPA1L2 SIPA1L3 SIRPA SIRPAP1 SIX1 SIX5 SLC10A5 SLC12A4 SLC15A5 SLC16A12 SLC16A13
SLC16A3 SLC16A6P1 SLC16A8 SLC17A1 SLC17A3 SLC1A1 SLC22A13 SLC22A14 SLC22A15 SLC22A2 SLC22A3 SLC22A4 SLC22A5 SLC25A10 SLC25A15 SLC25A1P5 SLC25A23 SLC25A29 SLC26A1 SLC26A6 SLC26A7 SLC28A3 SLC2A1 SLC2A10 SLC2A12
SLC2A2 SLC2A3P1 SLC2A4RG SLC2A6 SLC2A9 SLC31A1P1 SLC34A1 SLC34A3 SLC35B2 SLC35C1 SLC35E1P1 SLC35F3 SLC35G1 SLC35G6 SLC39A13 SLC39A14 SLC39A7 SLC44A3 SLC45A1 SLC4A11 SLC4A2 SLC4A3 SLC52A2 SLC66A1LP SLC67A1-AS
SLC6A10P SLC6A13 SLC9A2 SLC9A3 SLC9A5 SLC9C1 SLCO2A1 SLCO4A1 SLCO4C1 SLFN12 SLFNL1 SLN SMAD7 SMCO2 SMCO3 SMIM2 SMIM43 SMO SMOX SMPDL3B SMTN SMTNL2 SMYD2 SNAI1 SNAI2
SNPH SNRPGP15 SNX18P12 SNX18P13 SNX18P1Y SNX18P2 SNX18P25 SNX18P26 SNX18P3 SNX18P7 SNX18P8 SNX18P9 SNX33 SNX7 SOCS5P4 SOD3 SORCS2 SORCS3 SOWAHB SOWAHD SOX17 SP6 SPAG1 SPAG17 SPAG4
SPAG6 SPANXB1 SPANXN1 SPARC SPATA12 SPATA18 SPATA20 SPATA25 SPATA32 SPATA9 SPDYE12 SPDYE17 SPEF1 SPEG SPESP1 SPHK1 SPINK13 SPINT1 SPMAP2 SPMAP2L SPNS2 SPOCD1 SPOCK1 SPP1 SPR
SPRN SPSB1 SPTBN2 SPTBN5 SPX SRC SRGAP2D SRP68P3 SRPX SRRM5 SRSF9P1 SSC4D SSC5D SSH3 SSR4P1 ST3GAL1P1 ST6GALNAC5 STAC STARD13 STBD1 STC2 STEAP3 STK17A STK32B STPG3
STRA8 STYK1 SUGCT SULF2 SULT4A1 SUSD1 SUSD4 SUSD5 SVIL SYCE1L SYCE3 SYCP2 SYCP2L SYDE1 SYNC SYNPO SYT10 TAF7L TAFA3 TAGLN TAGLN3 TANC1 TAS2R5 TAX1BP3 TBC1D2
TBC1D3P5 TBX15 TBX18 TBX20 TCAF1P1 TCEA1P3 TCF19 TCF21 TCHH TCIM TDRD9 TEAD1 TEAD2 TEAD3 TEAD4 TEKT4P2 TENM2 TENM3 TENM4 TENT5B TERT TEX13B TEX15 TEX22 TEX38
TFAP2A TFCP2L1 TFPI2 TGFA TGFB1I1 TGFB2 TGFBI TGFBR3L TGM1 TGM2 TGM4 TGM5 TH THAP10 THBS1 THBS3 THSD1 THSD4 TICAM1 TICAM2 TIGD4 TIMD4 TINAG TINAGL1 TLCD1
TLCD3A TLCD4-RWDD3 TLE6 TLL1 TLL2 TLN2 TLX3 TM4SF1 TM4SF18 TM6SF2 TMCC3 TMED10P1 TMED7-TICAM2 TMEFF1 TMEM102 TMEM117 TMEM121 TMEM132A TMEM139 TMEM151A TMEM171 TMEM178A TMEM178B TMEM185B TMEM187
TMEM190 TMEM191B TMEM198 TMEM200B TMEM217 TMEM238 TMEM240 TMEM253 TMEM255A TMEM256-PLSCR3 TMEM265 TMEM47 TMEM51 TMEM54 TMEM59L TMEM63B TMEM63C TMEM74 TMEM86A TMEM92 TMIE TMPRSS7 TNC TNF TNFAIP1
TNFAIP2 TNFRSF10A TNFRSF10B TNFRSF10C TNFRSF10D TNFRSF11B TNFRSF12A TNFRSF19 TNFRSF21 TNFRSF6B TNFSF10 TNFSF9 TNIP1 TNK1 TNS1 TOB2P1 TOM1L1 TOR4A TP53I3 TP53TG5 TP73 TPBG TPI1P2 TPM1 TPM2
TRABD2B TRAF4 TRAM1L1 TRAM2 TRBV7-3 TRBV8-2 TRGV7 TRIB3 TRIM16 TRIM16L TRIM32 TRIM43 TRIM43B TRIM55 TRIM58 TRIM6 TRIM6-TRIM34 TRIM67 TRIM74 TRIM80P TRIO TRIP10 TRIP6 TRL-AAG2-3 TRPA1
TRPC1 TRPC3 TRPC4 TRPV4 TSLP TSNAX-DISC1 TSNAXIP1 TSPAN1 TSPAN11 TSPAN12 TSPAN15 TSPAN17 TSPAN18 TSPAN2 TSPAN4 TSPAN9 TSSK1A TSSK1B TSSK5P TSSK6 TTC29 TTC36 TTLL6 TTYH3 TUBA3D
TUBAL3 TUBB2BP1 TUBB3 TUBB6 TUBB8P1 TUBBP10 TUFT1 TUSC1 TUSC3 TVP23C-CDRT4 TWIST1 TXNRD3 UBA52P6 UBD UBE2CP2 UBE2CP3 UBE2FP1 UBE2Q2P6 UBQLN4P1 UBTD1 UCHL1 UCN2 UFSP1 UGCG UGT1A4
UGT1A6 UGT2A3 UGT2B7 ULBP2 ULBP3 ULK4P1 ULK4P3 UNC5A UPF3AP3 UPK1B UPK2 URAHP USB1 USH1G USP32P3 USP35 USP43 VANGL1 VANGL2 VASN VAV2 VAX2 VCAM1 VCAN VCL
VCX3B VEGFC VN1R107P VN1R108P VN1R42P VN1R46P VN1R48P VN1R51P VN1R81P VN1R83P VN1R84P VPS37D VSIG10L VSIG8 VSTM2L VTCN1 VWA1 VWA2 WDR88 WFDC3 WHR1B WNT10A WNT10B WNT5A WNT5B
WNT6 WNT7A WNT7B WT1 WWC1 WWC2 WWTR1 XDH XKR7 YAP1 YKT6 YWHAEP7 YY2 ZBBX ZBED10P ZBED2 ZBTB12 ZBTB42 ZBTB45P1 ZBTB45P2 ZBTB47 ZBTB7B ZC3H12A ZCCHC18 ZDHHC1
ZDHHC20P1 ZDHHC8 ZFHX4 ZKSCAN8P1 ZMYND19 ZNF112 ZNF185 ZNF205 ZNF214 ZNF219 ZNF239 ZNF285BP ZNF29P ZNF311 ZNF319 ZNF37CP ZNF444P1 ZNF469 ZNF503 ZNF511-PRAP1 ZNF512B ZNF579 ZNF603P ZNF608 ZNF703
ZNF705A ZNF705G ZNF837 ZNF853 ZNF860 ZNF865 ZNRF2P1 ZP1 ZPLD1 ZSCAN12P1 ZSCAN23 ZSWIM4 ZSWIM5P1
